Set: CAKI2_KIDNEY
Species: Homo sapiens
Database: Harmonizome dataset CCLE Cell Line Proteomics
Description: Papillary Renal Cell Carcinoma cell line (Cancer Cell Line Encyclopedia)
Link: https://depmap.org/portal/cell_line/CAKI2_KIDNEY
Set type: cell line
Association: gene-cell line associations by differential expression of genes across cell lines
Measurement: protein expression by mass spectrometry

Genes (309):
CREB5 IRF9 LGMN THEMIS2 NDUFA3 SASS6 YAP1 CCDC71 CES1 SGSH ATP7B COP1 FAM193B CEP83 BTD ATP5F1D MAPK14 ESCO1 CDK2 DMXL2 MAU2 ATP6V1G1 THY1 CCDC106 MXRA7
RLIG1 MSL1 MANBA NDUFAB1 IFFO1 MPHOSPH6 VSIR NABP2 CKAP5 TTC17 SPINT1 CDC42BPG ISOC1 HOXD9 SRP9 CD59 EPB41L1 TFAP2A NAT10 RPS15A EPPK1 TUSC1 INAVA ELF2 POLDIP2
OBSL1 PPIA TRA2B ACSS2 CASP4 TMEM120B PGAM5 FYN NFIB CCDC167 SAPCD2 PUS3 KCTD3 NOCT HLA-DPA1 STUB1 CDC42SE2 ARF3 SYAP1 FCHSD2 GATAD2B ACOT8 ERG28 NFE2L2 WDCP
VIRMA ZMAT5 SHOC2 INTS14 ARHGAP39 GPS2 ABCD4 FKBP4 PSIP1 CDS1 ITM2C HECTD4 UPRT GPATCH11 CENPI PNKP PIKFYVE NCKIPSD CD81 CHKA CTSH ARFGAP3 HOMER2 GNB4 KLF16
CADM1 GTF2I NDFIP1 MAD1L1 OAF SRP68 PEX19 PPIC PIF1 CAPN15 THOC1 TMED1 BORCS6 HMCN1 OTUD7B ZNF771 GCAT COA5 CASP9 ZFTRAF1 COA6 PTPN23 MX2 FDX1 SRPX
EMC6 GRHPR GIGYF1 LTB4R2 TMEM141 NPC2 LIMA1 PUF60 RAF1 RSL24D1 ANKRD13A APOM GM2A PCDHGC3 EFHD2 CEP128 TOMM40L TAF1B PPM1B ELAC2 SUCLG1 PHF20 PHF20L1 RETREG2 TUBB6
AP1S2 TEAD2 SMAD9 GSPT2 ITPR2 TRIM56 TP53RK H3-3A PDSS1 TMEM164 EXOSC3 ATP8A1 NSD3 MBD1 RPL18 LIMCH1 CHD1 KNSTRN IFT122 TRMU NIN EXPH5 CCAR1 RUNX1 TIMCC
SIRAL1 ESPN ZBTB1 SELENOK CEP112 CAB39 LMO7 RNF41 PLPBP PCNX3 RPL3 GGA1 NUP98 CST6 CDC42EP1 ZNF444 EVPL MTX2 BLOC1S2 POLR2C TUFT1 IFIT1 TRRAP JAM3 RIMOC1
RNF114 PAM ZNF622 CALCOCO2 CKAP4 HEATR5A MTHFD1L TES PGPEP1 RPLP2 MMGT1 KCTD20 MTFR2 POLR2L SPC25 MIMS2 MCM3 MAP4K4 CORO2A AFTPH SART3 BCLAF1 SV2A WAPL KRT5
MYO1B UPF1 CENPF MRPS18A L3HYPDH RBM39 LSM7 TMEM59 CMAS ITIH4 GORASP1 PLPP6 JADE1 GSN DTX2 QTRT2 SAMD4A DTNB ALAS1 SMARCB1 PSMD4 CWF19L2 ZC3H14 U2AF2 SURF4
PSMB2 SCN11A CTU1 ZFYVE1 UQCRH LIN7C SON PPIL2 PRPF6 MYBL2 TRMT61B MTFMT NPM1 GIPC1 CKAP2 MYO1D IFIT3 MYO5A CROCC ACY1 STX18 NUP160 LACTB2 TSC1 HPSE
TMEM259 ATP5ME ALPP EVI5 BPTF KPNA2 LSM6 PPP5C MED10 HPDL FAT1 ACTR3 ERBB2 RNF181 SNX17 MAD2L1BP MTCL2 SUMF1 DAB2IP DCP1A TFPI ANAPC5 AHSG AP3M1 BCKDHA
LDB1 KRT7 CTBS KCTD15 RBMY1B PPAT RPL31 OGFR ATP6V1B2
